Organism: Staphylococcus aureus USA300
Source: iModulonDB, dataset staph_precise
Method: independent component analysis of an RNA expression compendium

Member genes:
- srpF (USA300HOU_RS00905): hypothetical protein
- tauB (USA300HOU_RS00910): sulfonate ABC transporter ATP-binding protein [Inorganic ion transport and metabolism]
- USA300HOU_RS00915: hypothetical protein [Inorganic ion transport and metabolism]
- ssuC (USA300HOU_RS00920): sulfonate ABC transporter permease [Inorganic ion transport and metabolism]
- USA300HOU_RS00925: butyryl-CoA dehydrogenase
- cysK (USA300HOU_RS02315): cysteine synthase [Amino acid transport and metabolism]
- metB (USA300HOU_RS02320): cystathionine gamma-synthase [Amino acid transport and metabolism]
- yeeD (USA300HOU_RS11005): oxidoreductase [Post-translational modification, protein turnover, and chaperones]
- yeeE (USA300HOU_RS11010): hypothetical protein [Function unknown]

iModulon: component 3 iModulon
Function: Cysteine Metabolism
Category: Amino Acid and Nucleotide Metabolism
Overlap with the known regulon: precision 78%, recall 37%
